# hsa-miR-4328

Organism: Homo sapiens
Source: Harmonizome dataset TargetScan Predicted Conserved microRNA Targets
Set type: microRNA
Association: target gene-microRNA associations predicted using conserved miRNA seed sequences
Measurement: association by computational motif search

Genes (725):
SPRY4, ATMIN, DNAJC2, NFASC, HYCC1, GNPTAB, CSNK1E, HOXC6, SHISA9, TLL1, ALCAM, ATXN2, MNT, BBX, PTEN, BICRA, INPP5B, ACAN, DNAL4, LRRC34, SLC4A4, INO80D, DNAJC21, POLE3, WASF1,
LIM2, ASTN1, DDHD1, PIGA, TSC22D2, ZFHX2, TMBIM6, GID4, CARF, SYT7, GMCL1, ELL3, EIF1AX, SEPTIN10, SLC25A33, GPD2, MCFD2, SLC46A3, SYTL5, HDAC2, GRB10, PEX5, ZNF618, HNRNPH2, FOXP2,
LRP11, FCGR1A, TENT5A, FKBP4, RPL36A-HNRNPH2, GRIA3, TENT4A, GCLM, SAR1B, MMS22L, CRISPLD1, RRM2, TNRC6B, HNRNPH1, TACC1, ASH1L, ACER3, PRDM1, ZCCHC14, PPP1R12B, ZNF654, ST6GALNAC1, ZFHX4, PTGER2, ISL1,
POLD3, GPR62, FXR1, DACH1, NFIB, FGF7, RBMS2, CISD1, TFAP2B, CRHR2, FGF18, ABHD2, VANGL2, RNF157, VIRMA, PLEKHA2, SKP1, IRF2BP2, FUBP3, SDF4, UCHL5, ZIC3, PRDM12, SS18, SPPL3,
GFPT1, CALM1, ENC1, GRIA2, C1QTNF9, CENPP, HIVEP2, SLC23A2, PLPP6, UPF1, CASZ1, NRAS, BMPR2, IPCEF1, POM121C, ESRP2, POM121, TCAF1, CAST, CTDNEP1, CYFIP2, UBE2H, BBS7, ADRB3, DEF6,
DNAJC24, GLIS1, ICMT, FZD2, SBNO1, HMGB2, PEX16, GNB2, SLC25A32, TEX9, ZC3H11A, RAB6B, C1orf21, PLXNA2, FNDC3B, RPEL1, COL15A1, YTHDC2, ELAVL3, CHD2, SMAD2, SPTLC2, PPP1R12A, GALT, TFDP2,
RNF125, KIRREL2, PAPSS2, CBFA2T2, FSTL5, RILPL1, TNRC18, DEPDC1, STK39, IER5L, CPSF2, SRSF10, SLC24A4, CTNNA1, TMEM64, FOXO3, TMEM181, DIXDC1, GALNT3, GABPB1, MFN1, IRS1, DENND5B, PRKAA2, RBM7,
DAZL, RHPN1, GAREM1, FCGR2B, LRRTM3, RBFOX1, VTI1A, CEP350, ZNF687, ZFYVE9, ESRRG, MAP1LC3B, DUSP6, NIPAL1, SNX9, SOBP, FBXO45, ARHGEF3, FBXW7, AGK, EIF4G2, GRID1, C21orf91, CPNE8, XYLT1,
PKP1, TNKS2, SMIM18, CTBP2, WDFY3, SLC30A5, KCMF1, RRM1, SLC30A4, MDFIC, EIF4E, ARL5A, ADAMTSL1, FGFBP3, KDM6A, PDP2, S1PR1, CDYL, CITED4, PYROXD1, EGR4, SAP18, GPR180, PCNX1, NOD2,
EPC2, STX17, PALM2AKAP2, VAPA, FRMPD2, MED14, PURB, MTMR7, LARP4, MAP3K8, FAHD1, VANGL1, IL1R1, NR2F2, LIMK1, TLK2, HTR1F, RREB1, MTPN, DENR, SMPD3, CILK1, TUB, AKAP19, H3-3B,
ARMCX5, APOLD1, PRR15, RGS7BP, SEPTIN11, KDM4A, SEMA3A, DNMT3B, SLC26A7, NPAT, H2AZ2, CSRNP2, MTURN, CHMP4A, SPG11, NEDD4, LSM8, PDE4D, ERBB4, IREB2, AP3D1, ZFHX3, ZEB2, ACVR2A, ACTB,
HSF2, ANKRD12, PDE4B, ORC4, KCNH7, HEMK2, RHOB, HNRNPUL2, C11orf58, PPP3CA, EGR3, ANGPT1, GIGYF2, ZZZ3, SH2D4B, MYCT1, HDAC4, SLC37A3, SLC17A8, LCORL, TMF1, BACH2, FZD3, CTRL, TGFB2,
MARCHF3, NFIA, DPYSL3, CASK, POGLUT3, TESK1, EDN1, TMEM178B, NOVA1, GOLM1, GAS1, UTY, CCDC140, PAPPA, ARL5B, GNAI2, RUBCNL, SEMA4A, SH3BP1, PSD, S100PBP, MMP24, BEND3, ZNF24, DOK6,
NABP1, TCF7L2, ZNF608, RAB3IP, SPTBN1, CALN1, MTDH, MAFA, MAFG, CPNE5, LYRM2, GOLGA1, AEBP2, PDGFA, TMEM9B, HAPLN1, DDIT4, IL13RA1, CRACD, PKNOX1, ATP5MC3, IPMK, CAMSAP2, TTPAL, LMO4,
MECOM, USP16, SNAP25, ZBTB46, RAP1A, CREBBP, CNOT10, FAM76A, EEF1G, RNF216, AFDN, RTKN, EIF4E3, UQCC6, ZBTB10, SSX2IP, TBC1D12, GDF5, NRBP2, SYAP1, NEDD9, C1GALT1, CLASP2, PLCG1, UVRAG,
PTGDR, DTNA, CELF2, ZNF629, CTSV, NDC1, GLIS3, ERICH5, BTBD7, MON2, ABRA, KRAS, ATP1B1, CLEC16A, RAB11A, VAMP4, PGCKA1, MYCL, DNAAF9, LOC100130705, ASAP2, CCDC120, GPAT3, NYAP2, NHLRC1,
SOX11, SLC8A1, CNTLN, MARCKSL1, TSGA10, HAUS2, CADM2, RBMS3, FLT1, PER2, EIF1, RAPGEF6, TOMM20, ZBTB4, HMGA2, PABIR1, FNBP4, PHF20L1, YAF2, AFF4, MYO1B, FLI1, NPLOC4, ATP10D, WDR77,
IL6ST, LONRF1, MTCP1, NLN, TMEM209, FBXO8, UHMK1, SLC26A2, NRIP3, NAA15, ATXN7, DAZAP2, FRMD4A, GSTM3, RAB35, NDFIP1, PANK1, GK, NANOS1, ITCH, RSPO1, CSMD1, HNF1B, NUP210, BNIP3L,
RBM12, SCN3A, PHF6, CADM4, ZMYND11, ODR4, EVI5, KLHL29, RBPMS, SCN1A, TOX, IKZF2, ATP8B1, PDCD4, TRMT13, SNX24, UBN2, GTSF1, SMOC1, DCLRE1C, RC3H1, ADGRD1, SURF4, ZBTB11, SOCS7,
ZNF395, POLR3A, XPNPEP2, BCL11A, EGR2, IGFBP5, GRM7, CD84, NECAB1, CREB1, ERLIN1, PPFIBP1, TLR4, SYT11, MYLK4, TENM2, CDKAL1, ZYG11B, CALCR, GLG1, ANKH, OTX2, TIA1, PTBP2, UNC13C,
ARAP2, CLCN5, SLITRK4, CALML4, THY1, SEMA7A, HHEX, FBN1, SEMA4B, BPIFB2, MAP4, APC, IRAG1, GPBP1, MAML3, EPB41L4B, HS3ST5, MTM1, TMC5, RBM41, TCF12, CSNK1G1, NREP, ZNF526, HOXA5,
SART3, YIPF2, AQP1, SEC62, KIF1B, PKN2, DCP2, MID2, ANK3, POU4F1, DUSP16, CHD7, TAGLN2, KIAA1755, RAPH1, SNX27, YWHAZ, MAP3K3, SLC27A4, ARPC5, RAB3GAP2, NETO1, FAM199X, SIK1, C1QTNF3,
BRPF3, CAV1, DAB2IP, MEIS1, THBD, FOXO1, TULP4, MYH10, SHISA6, TCTN3, ELAVL2, MARCKS, RIC8B, TARDBP, SEC63, CNNM1, NR2C2, MINK1, KIAA0930, TAOK1, GPR173, DSEL, AQP10, FAM169A, BCL2L11,
FAR1, CALU, GRAMD4, DUSP8, GRIN2D, FGL2, PCDH19, POC1B-GALNT4, GALNT4, C11orf86, CBFA2T3, SHOX2, PHF19, RAD23B, MFAP3L, NOTCH2NLA, PDE3B, MARK4, SRRM4, CACNA1C, AP3M1, SGMS2, ZNF385A, TNRC6A, EYA3,
ZMAT3, SYNCRIP, TMED5, ELFN1, TAB3, CACNB1, MKLN1, FIGNL2, PPARGC1A, TMEM268, PLXNA1, ZNF518A, PLAGL2, CLLU1, GRSF1, SMAD4, CDK12, CELF1, THSD4, SNTB2, NMT2, LRRC8B, RBMS1, SLC19A2, C2orf69,
LPGAT1, NRK, CLDN11, MBNL3, MRTFB, CYTH1, MAB21L3, ZFX, ENTPD7, RRP1B, WNT5A, HAUS6, ATP2B4, CFL2, BRWD3, KDM1B, PHIP, SLC12A2, CD93, SRSF1, NPAS3, NHS, GALNT10, ENAH, RAB22A,
MAF, PCYOX1, PDE7B, SEMA5A, USP46, MIB1, SORCS1, WBP1L, ADCY5, AAK1, NKAIN2, EPS15, APBB2, SPRED1, DCUN1D3, SKI, SHC3, TSPYL4, WASF2, RAB8B, BNC2, FOXP1, MYO6, SP4, USP13,
KIAA0408, ZBTB41, RBBP4, SERTAD2, KLF8, SLAIN2, KLHL28, DYRK1A, SERBP1, MID1, SLC24A2, PTGR3, SCAI, ADAMTS5, ZC3H7B, ETNK1, RUNX1T1, PEAK1, QKI, NR3C1, POU2F1, STK17B, ULK2, STON1, RAB14,
CLYBL, GABRA4, MXD1, BACE1, EIF4EBP2, SRGAP3, SYT1, PHLPP2, MARCHF1, TRABD2B, SGTB, DIP2B, SAP30L, ITIH5, MINAR1, NUFIP2, MCTS1, SPRY3, PHACTR2, SREK1IP1, MAVS, PPP1R3B, PAQR8, BCL11B, TSHZ2

Link: http://www.targetscan.org/cgi-bin/targetscan/vert_70/targetscan.cgi?mirg=hsa-miR-4328
